Organism: Homo sapiens
Source: Enrichr library BioPlex 2017
Set type: proteins that physically interact with the named protein or belong to its complex
Resource: http://bioplex.hms.harvard.edu/

Genes (13):
- FOXR1 (forkhead box R1)
- FOXR2 (forkhead box R2)
- H2BC1 (H2B clustered histone 1)
- KAT5 (lysine acetyltransferase 5)
- MEAF6 (MYST/Esa1 associated factor 6)
- MORF4L1 (mortality factor 4 like 1)
- MORF4L2 (mortality factor 4 like 2)
- MRGBP (MRG domain binding protein)
- MYCL (MYCL proto-oncogene, bHLH transcription factor)
- PLAC1 (placenta associated 1)
- RUVBL1 (RuvB like AAA ATPase 1)
- RUVBL2 (RuvB like AAA ATPase 2)
- YEATS4 (YEATS domain containing 4)

Gene set: BRD8
